Organism: Homo sapiens
Source: miEAA, NPInter mature

microRNAs (9):
hsa-miR-586, hsa-miR-1270, hsa-miR-620, hsa-miR-125b-2-3p, hsa-miR-32-3p, hsa-miR-513b-5p, hsa-miR-33a-3p, hsa-miR-4307, hsa-miR-487b-3p

microRNA set: CTNS
